# interleukin-3-mediated signaling pathway (GO:0038156)

Organism: Mus musculus
Source: miEAA, GO Annotations indirect mature

microRNAs (15):
- mmu-miR-290a-5p
- mmu-miR-3473b
- mmu-miR-378a-3p
- mmu-miR-466e-3p
- mmu-miR-466a-3p
- mmu-miR-375-3p
- mmu-miR-297b-3p
- mmu-miR-292a-5p
- mmu-miR-135a-2-3p
- mmu-miR-3110-5p
- mmu-miR-466d-3p
- mmu-miR-467g
- mmu-miR-5125
- mmu-miR-466l-3p
- mmu-miR-759
